Organism: Homo sapiens
Source: miEAA, NPInter mature

microRNAs (10):
- hsa-miR-142-3p
- hsa-miR-18a-3p
- hsa-miR-18b-5p
- hsa-miR-340-5p
- hsa-miR-4458
- hsa-miR-4500
- hsa-miR-4735-5p
- hsa-miR-495-3p
- hsa-miR-5590-3p
- hsa-miR-5688

microRNA set: ZMYM4
